UCCCUUU
Rattus norvegicus, miEAA, miRBase Seed family mature

microRNAs (2):
rno-miR-204-5p rno-miR-211-5p
